Organism: Drosophila melanogaster
Source: FlyEnrichr library GO Biological Process 2018
Set type: genes annotated to a Gene Ontology biological process

Genes (14):
- Bub1 (Bub1 kinase)
- mad2 (mad2)
- Zw10 (Zeste-white 10)
- Bub3 (Bub3)
- Mad1 (Mitotic arrest-deficient 1)
- Chro (Chromator)
- alphaTub85E (alpha-Tubulin at 85E)
- BuGZ (Bub3 interacting GLEBS and Zinc finger domain protein)
- rod (rough deal)
- Mps1 (Monopolar spindle 1)
- BubR1 (Bub1-related kinase)
- alphaTub84B (alpha-Tubulin at 84B)
- Zwilch (zwilch)
- Mgtor (Megator)

Gene list: mitotic spindle checkpoint (GO:0071174)
